Set: Muscular Dystrophies, Limb-Girdle
Species: Homo sapiens
Database: Harmonizome dataset HuGE Navigator Gene-Phenotype Associations
Set type: phenotype
Association: gene-phenotype associations by automated GWAS curation
Measurement: genetic association by text-mining

Genes (23):
- TRIM17 (tripartite motif containing 17)
- FKTN (fukutin)
- KTN1 (kinectin 1)
- LARGE1 (LARGE xylosyl- and glucuronyltransferase 1)
- TRIM11 (tripartite motif containing 11)
- ANO5 (anoctamin 5)
- LDB3 (LIM domain binding 3)
- NEURL2 (neuralized E3 ubiquitin protein ligase 2)
- MYOZ2 (myozenin 2)
- FLNC (filamin C)
- POMT1 (protein O-mannosyltransferase 1)
- ENO3 (enolase 3)
- MYOZ1 (myozenin 1)
- SGCZ (sarcoglycan zeta)
- MYOZ3 (myozenin 3)
- SGCG (sarcoglycan gamma)
- FKRP (fukutin related protein)
- SGCA (sarcoglycan alpha)
- POMGNT1 (protein O-linked mannose N-acetylglucosaminyltransferase 1 (beta 1,2-))
- DYSF (dysferlin)
- CAPN3 (calpain 3)
- POMT2 (protein O-mannosyltransferase 2)
- SGCB (sarcoglycan beta)
